Organism: Dictyostelium discoideum
Source: Gene Ontology annotations
Aspect: biological process
Evidence codes: IBA biological aspect of ancestor; IEA electronic annotation

Genes annotated directly (1):
- cpsf2 (DNA repair metallo-beta-lactamase domain-containing protein): involved in, IEA

Genes annotated directly: involved in, IBA (4):
slbp, DDB_G0291015, cpsf3, DDB_G0277383

GO term: mRNA 3'-end processing by stem-loop binding and cleavage
Any mRNA 3'-end processing that involves the binding to and cleavage of a stem-loop structure. For example, histone mRNAs contain a highly conserved stem-loop sequence at the 3' end of the mRNA with a 6 base pairs (bp) stem and a 4-nt loop. The mRNA is cleaved between these two elements, after the fourth or fifth nucleotide, which is typically an adenosine.
Identifier: GO:0006398
Parent terms: is a histone mRNA metabolic process; is a mRNA 3'-end processing
